GO term: response to iron(II) ion
Species: Rattus norvegicus
Database: Gene Ontology annotations
Description: Any process that results in a change in state or activity of a cell or an organism (in terms of movement, secretion, enzyme production, gene expression, etc.) as a result of an iron(II) ion stimulus.
Identifier: GO:0010040
Synonyms: response to iron(II)
Parent terms: is a response to iron ion
Child terms with annotated genes: cellular response to iron(II) ion (1)
Aspect: biological process
Evidence codes: IDA direct assay; IEA electronic annotation; IEP expression pattern; ISO sequence orthology; ISS sequence or structural similarity

Genes annotated directly (11):
- Pawr (pro-apoptotic WT1 regulator): involved in, IEP PMID:10349840
- Pdx1 (pancreatic and duodenal homeobox 1): involved in, IEP PMID:16081762
- Map1lc3a (microtubule-associated protein 1 light chain 3 alpha): involved in, IEP PMID:23187302
- Pik3r1 (phosphoinositide-3-kinase regulatory subunit 1): involved in, IEP PMID:17600839
- Snca (synuclein alpha): involved in, IEA; ISO
- Becn1 (beclin 1): involved in, IEP PMID:23187302
- Lcn2 (lipocalin 2): involved in, IEP PMID:23416150
- Lct (lactase): involved in, IDA PMID:16081762
- Aco1 (aconitase 1): involved in, ISS; ISO
- Ireb2 (iron responsive element binding protein 2): involved in, IEP PMID:19943190; IEP PMID:31436009
- Atg5 (autophagy related 5): involved in, IEP PMID:23187302

Further genes annotated to more specific terms (1):
- Gsk3b (glycogen synthase kinase 3 beta)
